Gene list: CD8-alpha-beta-positive, Alpha-Beta Intraepithelial T cell - Large Intestine
Species: Homo sapiens
Database: Enrichr library HuBMAP ASCTplusB augmented 2022
Set type: marker genes of a cell type
Resource: https://hubmapconsortium.github.io/ccf-asct-reporter/

Genes (106):
RP11-282M16.1 RP11-290O12.1 RP11-290P14.2 RP11-287J9.1 RP11-289A15.1 RP11-286N22.8 RP11-271C24.3 RP11-281P11.1 RP11-272G22.1 RP11-284L19.1 RP11-289I10.2 RP11-288G3.3 RP11-281O15.2 RP11-274B21.1 RP11-292B8.2 RP11-293A21.2 RP11-270L13.1 CD3W RP11-272G22.2 RP11-293K19.1 RP11-289I10.3 RP11-292K15.1 RP11-290D2.5 RP11-293B20.2 RP11-293I14.2
RP11-288D15.1 RP11-274E6.1 RP11-288H12.3 RP11-274B21.5 RP11-272J7.6 RP11-291H24.1 RP11-272L13.2 RP11-289E15.1 RP11-290L1.6 RP11-270C12.3 RP11-290H9.2 RP11-293B7.1 RP11-288C17.1 RP11-272P10.3 RP11-287F9.1 RP11-288G3.4 RP11-274E7.2 RP11-290L1.7 RP11-274B21.2 RP11-274E7.1 RP11-292I17.1 RP11-288C17.3 RP11-28P17.3 RP11-271K11.1 RP11-290L7.3
RP11-274B18.3 RP11-272M24.2 RP11-288E14.2 CD3D RP11-294C11.11 RP11-272G22.3 RP11-288K12.1 RP11-286B5.1 RP11-274J15.2 RP11-272L13.4 RP11-285A15.1 RP11-274B21.12 RP11-289K10.1 CD7 RP11-293D9.2 RP11-281O15.7 RP11-291L22.9 RP11-282M24.1 RP11-294C11.1 RP11-286H14.1 RP11-281H11.2 RP11-284H12.1 RP11-28B23.1 RP11-294C11.3 RP11-283C24.2
RP11-291O7.1 CD8A RP11-286H14.4 RP11-281B1.2 RP11-291C6.1 RP11-281O15.5 RP11-291L19.1 RP11-281J9.1 RP11-274B21.3 RP11-271K11.5 RP11-293F5.8 RP11-284B18.3 RP11-270B14.1 CD5 RP11-293G6__B.8 RP11-287D1.3 RP11-290L1.4 RP11-271K11.6 RP11-270M14.1 RP11-274B21.4 RP11-286H14.2 RP11-292K15.2 RP11-273P3.1 CD2 RP11-270F18.2
RP11-285M22.2 RP11-28O3.1 RP11-290I21.2 RP11-294C11.10 RP11-290L7.5 RP11-274B21.13
